# nuclear exosome (RNase complex)

Organism: Rattus norvegicus
Source: Gene Ontology annotations
Aspect: cellular component
Evidence codes: IBA biological aspect of ancestor; IEA electronic annotation; ISO sequence orthology

A ribonuclease complex that has 3-prime to 5-prime processive and distributive hydrolytic exoribonuclease activity and endoribonuclease activity, producing 5-prime-phosphomonoesters. Participates in a multitude of cellular RNA processing and degradation events preventing nuclear export and/or translation of aberrant RNAs. Restricted to processing linear and circular single-stranded RNAs (ssRNA) only. RNAs with complex secondary structures may have to be unwound or pre-processed by co-factors prior to entering the complex, esp if the 3-prime end is structured.

Genes annotated directly (6):
- Exosc10 (exosome component 10): part of, IEA; IBA; ISO
- Mphosph6 (M phase phosphoprotein 6): part of, ISO
- Mtrex (Mtr4 exosome RNA helicase): colocalizes with, IEA | part of, ISO
- Nvl (nuclear VCP-like): part of, ISO
- Tex54 (testis expressed 54): colocalizes with, IEA
- Wdr74 (WD repeat domain 74): part of, ISO

Genes annotated directly: part of, IBA; IEA; ISO (4):
Dis3, Exosc2, Exosc3, Exosc9

Genes annotated directly: part of, IBA (4):
Exosc1 Exosc4 Exosc6 Exosc8

Identifier: GO:0000176
Synonyms: eukaryotic exosome multienzyme ribonuclease complex; nuclear exosome (ribonuclease complex); nuclear exosome multienzyme ribonuclease complex
Parent terms: is a exosome (RNase complex); is a nuclear protein-containing complex; part of nuclear lumen
